PARAROSANILINE
Homo sapiens, Harmonizome dataset DGIdb Drug Targets 2026

An iminie that is 4-methylidenecyclohexa-2,5-dien-1-imine in which both the hydrogens of the methylidene group are replaced by 4-aminophenyl groups. (Chemical Entities of Biological Interest Ontology, CHEBI_75372)

Link: https://dgidb.org/results?searchType=drug&searchTerms=PARAROSANILINE
Set type: drug
Association: protein-drug associations by data aggregation and curation
Measurement: association by data aggregation

Genes (11):
- SNCA (synuclein alpha)
- APP (amyloid beta precursor protein)
- RACGAP1 (Rac GTPase activating protein 1)
- HIF1A (hypoxia inducible factor 1 subunit alpha)
- ATXN2 (ataxin 2)
- IDH1 (isocitrate dehydrogenase (NADP(+)) 1)
- KDM4A (lysine demethylase 4A)
- MAPT (microtubule associated protein tau)
- CYP2D6 (cytochrome P450 family 2 subfamily D member 6 (gene/pseudogene))
- NFE2L2 (NFE2 like bZIP transcription factor 2)
- CYP3A4 (cytochrome P450 family 3 subfamily A member 4)
